# signal recognition particle binding

Organism: Xenopus tropicalis
Source: Gene Ontology annotations
Aspect: molecular function
Evidence codes: IBA biological aspect of ancestor; IEA electronic annotation

Binding to a signal recognition particle.

Genes annotated directly (4):
- derl1 (derlin 1): enables, IBA
- derl2 (derlin 2): enables, IBA
- srp68 (signal recognition particle 68kDa): enables, IEA; IBA
- srpra (SRP receptor subunit alpha): enables, IEA; IBA

Identifier: GO:0005047
Parent terms: is a ribonucleoprotein complex binding
